Organism: Homo sapiens
Source: KEA3, STRING library
Content: functional partners from STRING

Associated proteins (605):
ARHGEF25, ATR, TCF7L1, GP6, RHOA, VRK1, PPP3CA, IL10, IRF5, UBE2B, PPP3R1, TAB1, SKP1, RPS27A, NEU2, AGAP2, STAT6, PFN1, TTBK1, GK, ARL17B, PSMB1, CCDC66, PFKP, PLIN4,
NEDD8, HEXIM1, SLC2A12, CD8A, NEK9, ATP6V0A1, CSNK1E, EXOC7, RAC3, PDXK, TSPAN8, RPS3, PIP4P2, RHOJ, PSMB10, LARGE2, BOLA2, NFKBIL1, PPP1CC, S100A16, PIP4K2A, CTAG2, MTMR14, PTEN, RABL2A,
HLA-G, CORO2B, PFKM, BRD4, CD86, CLK4, PPP2CA, CSNK2A1, ZSCAN9, PHB2, TNFRSF9, SHANK1, TADA3, RAB8B, SH2D1A, PITPNC1, VAC14, ISYNA1, TRIM11, PP2D1, PLCZ1, ZFAND4, KIR2DL3, ZAP70, PSMC1,
MTMR8, MYO1G, TLR2, WIPI1, TNFRSF25, TLN1, UBQLNL, ARL6, SLC22A4, IL17A, EXOC6B, VRK2, TAF3, PRKCH, PRKG2, PPM1E, ARL5C, PLD2, MED7, ILDR1, CAMKK1, PLCL2, EXOC4, ARL5A, PI4K2A,
PLCG1, PI4KA, ZKSCAN4, CAMKV, RHOD, CR2, MTPN, BRD3, ATG2A, BOLA2B, RAB6B, SH3GL2, BAG4, PPP5C, DGKZ, PITPNM1, PPP2R2B, COPS5, HGS, RAB40AL, TCF3, PSMB11, TLR9, CCL21, FAU,
MAP2K2, AFF3, HLA-C, TLNRD1, PKN2, ABI2, PLCD4, BLK, BRD2, ARL14, CLK1, DOCK1, GK5, ARF6, OS9, RHOF, PPP3CB, PLCB2, KATNA1, TTC7A, PIK3CD, PGS1, KREMEN2, PLBD2, PIK3IP1,
AKIRIN2, SLC2A6, FMN1, RAB6C, MTMR2, PIK3R1, TRIM23, ACTN4, TTC7B, SFT2D1, PPP1CA, PIK3R3, FGD3, PPEF1, RAB25, CDIPT, ARL17A, IFNG, CDC42, MAP2K5, RBSN, UBQLN1, TLN2, PFN2, MRPL3,
SNAP47, STK16, PREX2, MTM1, PSMA4, ATM, ITSN1, CSNK2B, NEDD8-MDP1, VANGL1, MBD6, IL1A, SHPK, RAB11B, NCAPD3, CSNK1G3, PFKL, PRPF8, DUSP21, GK2, SH2D1B, FGF2, RAB6A, GRAMD1B, ZEB1,
SNAP29, INPP5J, FGGY, PJA1, PSMA1, PPP4C, CETN1, MYSM1, ATG2B, IRGM, PPP1CB, PPP2CB, PSMC5, BRCC3, ARL4A, DEXI, PIK3R2, SRPRA, PADI4, UBB, CMPK2, HLA-DRB1, ARL11, CCR6, RAB36,
SYNJ2, GART, SHANK2, SMG1, HLA-DQA2, PIP4P1, PSMA3, PLOD2, OCRL, CTLA4, MAP4K2, CDK6, COPB1, SPTLC3, RAD23B, ARF4, RAC1, ITGAM, AP4B1, CACNB4, RAB40B, GET1, WIPI2, MYD88, RYR1,
CIITA, ATP1B4, KREMEN1, ARPC2, PSMA8, PSMB3, EFR3B, TLR4, TNFSF13, RHOU, ITGAX, CD244, GLO1, INPP5D, GPLD1, DYRK1A, AK8, PPM1F, ATAD2B, INPP5K, PRKG1, PPM1D, LIMK1, GAK, PSMA6,
RAB11FIP4, ZNF275, UBQLN3, UBL4A, TSPAN31, STAMBPL1, SERPINA4, PKN1, CACNG5, INPPL1, MMP3, RAB13, UCHL5, PITPNB, KIAA2012, UBC, RAB11A, PLAGL1, BTK, UBQLN2, CD4, TNFAIP3, ZNF609, TMEM205, CETN2,
PIK3AP1, PIP5KL1, BACE1, MPP2, SYNJ1, INPP5B, SCIN, HNRNPR, SGK3, ITGA1, HIPK4, ZFYVE1, RND2, PIP5K1A, PSMA7, RAB12, AP3B1, PPCS, ITGA7, CSNK1G2, TCIRG1, MCEE, PTPN22, VCL, RAB15,
ING2, UBL4B, SLAMF1, RAB28, CSNK1D, RACK1, RAD23A, TNFRSF13B, CDH24, A1BG-AS1, CD58, SYT1, PRKCD, ATP6V1A, OLIG3, PPHLN1, SLC2A10, CRACR2A, PPP6C, COPS6, KATNAL2, PLCH1, HLA-DQA1, PPARGC1A, PSMB5,
ARL5B, ARF3, IPO4, RHOB, BRAF, PFN4, RAB40A, SYNCRIP, RHOBTB1, DGKI, ATP6V0A4, LZTS2, PLCE1, WSCD2, PIK3CG, GALNS, MAP2K1, PITPNA, GOLGA3, CAMKK2, ZFYVE19, PITPNM3, RHOC, PIP5K1B, SEC61G,
SH2B3, MPND, EXOC5, RAB10, EXOC6, PIK3CA, MAP3K19, CSNK1A1L, APPL1, PLCL1, PSMD14, ARL15, CD44, PIK3C2A, SH3PXD2A, PIK3CB, ITGA2, MTMR3, SIRPD, PLCB3, CD40, ARL4D, CETN3, PPM1K, PIK3C3,
PLD6, RETSAT, INHBC, ARF1, ZDHHC18, CDK4, SRP54, AK9, RAB34, NPIPB8, MTMR7, SLC2A8, VRK3, AVIL, PLCG2, STAMBP, CCRL2, ACTN1, RASEF, PDPK1, HEXIM2, ILKAP, MAP2K6, RPL3L, RAB40C,
PRKAR2B, INPP5E, DDX23, UCHL3, TAMM41, IPO5, PIN1, PLD1, MAGI3, SH3PXD2B, PIK3C2G, NSFL1C, CACNG7, TRAF1, DYRK1B, CSNK2A2, PRKDC, TMEM192, DOK2, ARL9, VEGFA, R3HDM2, ARL6IP4, PSMA5, STOML2,
RHOBTB3, RHOBTB2, UBL7, OASL, RABL2B, RHOG, UBE2A, REL, PPP3CC, AP3S1, TNK1, PSMB2, PAK2, RPL3, PPM1L, PLCD1, ALDH5A1, PIK3C2B, MAPK15, RND3, RAB8A, ZMYND12, PRKCE, ZNF311, ATP6V0A2,
PSMC2, PI4K2B, FIG4, UBE2U, PPEF2, SERPINB5, EML4, PIP4K2B, MTMR6, ZNF428, PLCD3, ERICH3, ASH2L, PLCB4, CFL2, PIK3R4, INPP5F, CD2, PRKCQ, BCCIP, MAPKAP1, PSMC3, TNFRSF14, WDR31, PSMA2,
PSMD7, AP3B2, AP1B1, KATNAL1, RAC2, FRAT1, FGFR1, MTMR1, IL26, BRDT, IL2RB, APOA1, RAB41, EPB41L5, BANP, LRGUK, FGF11, PSMC6, KIF5A, ROCK1, EXOC8, MYL6B, PI4KB, DTX3, AP2B1,
EXOC2, WSCD1, BAP1, SYPL1, ZRANB2, PRDM1, RHOV, TTBK2, UBBP4, CSNK1A1, TAS2R8, STAT4, SFT2D2, PIP5K1C, EIF3F, RNF216, ROCK2, RANBP6, PDE1B, PHB1, KLHL8, UBQLN4, TSR3, ENO1, PSMC4,
SPON1, PLCB1, NKAPL, CTDP1, SV2A, SNAP25, EFR3A, MTOR, EPB41L4B, MMEL1, B2M, MYL9, RAB44, EPHB3, PPP5D1P, DUSP2, UBD, SNAP23, DGAT2, ITSN2, RHOQ, ZMAT3, MYH10, TRRAP, ARL4C,
MTMR4, MAP4K3, PLCH2, CDH18, WBP2NL, CD80, ATAD2, FGF13, TNFSF13B, CSNK1G1, RND1, RHOH, PITPNM2, SACM1L, PKN3, PCDH9, GSN, TBL1X, DRC9, SSH2, ARF5, PSMB7, DYRK2, TNF, ISG15,
ADK, SLC2A13, PSMB8, TMPRSS15, PIKFYVE

Kinase: PIP4K2C (phosphatidylinositol-5-phosphate 4-kinase type 2 gamma)
